Set: pericanalicular vesicle
Species: Homo sapiens
Database: Harmonizome dataset COMPARTMENTS Text-mining Protein Localization Evidence Scores
Description: A membrane-bounded vesicle found near the apical, or pericanalicular, membrane of a hepatocyte; contains proteins involved in bile salt transport and other fluid and solute transport processes. (Gene Ontology, GO_0033675)
Set type: cellular component
Association: protein-cellular component associations from automated text-mining of biomedical literature
Measurement: association by text-mining

Genes (13):
MYSM1 AQP8 ATP7B SLC10A1 ABCB11 ATP7A PIGA CD79A ALB PLA2G1B TFRC TJP1 HSPA4
